# PMC9618568-41467 2022 34255 MOESM5 ESM.xlsx-TAL1-Unnamed 0 TAL1

Organism: Homo sapiens
Source: Enrichr library Rummagene transcription factors
Set type: gene sets mined from supplementary tables of open-access papers
Resource: https://rummagene.com/

Genes (919):
AAK1, AASS, ABCB1, ABCC1, ABCC3, ABCC4, ABI3BP, ABLIM1, ABO, ABR, ABTB2, ACACB, ACP3, ACSL3, ACSL4, ACSM2A, ACSM2B, ACSM3, ACSS3, ACTB, ACTN1, ADAM17, ADAMTS3, ADAMTS9, ADGRG6,
ADK, AFAP1, AFF1, AFF3, AK3, AKAP12, AKT3, ALCAM, ALPK2, AMMECR1, ANAPC16, ANK2, ANKRD11, ANKRD44, ANKS1B, ANO6, ANTXR1, ANXA1, ANXA11, ANXA3, AOPEP, AP1S3, APBB2, ARAP2, ARGLU1,
ARHGAP10, ARHGAP17, ARHGAP24, ARHGAP29, ARHGAP42, ARHGAP8, ARHGEF3, ARHGEF38, ARHGEF7, ARID5B, ARL15, ARRDC3, ASAP1, ASTN2, ATF3, ATP10D, ATP11C, ATP13A3, ATP1A1, ATP1B1, ATP1B3, ATP2C1, ATP6V0A1, ATP6V0E1, ATP6V1A,
AUTS2, B4GALT1, BACH2, BBOX1, BCAR3, BICD1, BICDL1, BLNK, BMP2K, BMPR1B, BMPR2, BNC2, BTBD3, CA12, CABLES1, CACNA1C, CACNA2D1, CACNA2D3, CADPS2, CALCR, CALD1, CAMK2D, CAMTA1, CAPN8, CAPZB,
CASR, CBLB, CCDC148, CCDC171, CCDC178, CCDC50, CCDC88A, CCM2, CCN1, CCN2, CCND3, CCNL1, CCNL2, CCSER1, CD55, CDC14A, CDC42BPA, CDC42SE2, CDH16, CDH2, CDH6, CDK14, CDK17, CDK6, CDKL1,
CDKL2, CELF2, CEMIP2, CEP112, CFAP221, CFAP70, CGNL1, CHL1, CHP1, CHSY1, CIT, CLCN5, CLDN1, CLDN10, CLIC4, CLINT1, CLIP4, CLMN, CLSTN2, CLU, CMIP, CNKSR3, CNN3, COBL, COBLL1,
COL12A1, COL14A1, COL25A1, COL27A1, COL28A1, COL4A1, COL4A2, COL4A3, COL4A4, COL8A1, COPG2, COQ4, CORO1C, CPEB2, CPEB3, CPM, CPNE8, CRACDL, CREBRF, CRIM1, CRISPLD2, CRTC3, CRYBG1, CSGALNACT1, CTNNB1,
CTNND1, CYFIP2, CYS1, CYSTM1, CYTH1, DACH1, DAPK1, DCBLD2, DDX5, DEFB1, DENND2A, DENND2B, DENND4C, DENND5A, DEPTOR, DGKH, DHRSX, DIAPH2, DIP2C, DISC1, DLC1, DLG2, DLGAP1, DLGAP4, DMD,
DMXL2, DNAH14, DNAH6, DNAH7, DNAI4, DNM3, DOCK11, DOCK4, DOCK8, DOK6, DPH6, DPP4, DSCAML1, DST, DSTN, DTNA, DZIP1, EBF1, EDIL3, EFCAB3, EFHD1, EFNA5, EFR3A, EGFR, EGLN1,
EGR1, EHBP1, EHF, ELF1, ELF3, ELK4, ELL2, ELOVL5, EML4, EMP1, ENAH, ENO1, ENOX1, ENPEP, ENTREP2, EPAS1, EPB41L1, EPB41L2, EPB41L3, EPHA7, EPS8, EPS8L2, ERBB4, ERMP1, ERRFI1,
ESR2, ESRP1, ESRRG, ESYT2, ETNK1, ETV6, EVA1C, EVC, EVL, EXT1, EZR, FAM107B, FAM135A, FAM20A, FAM20C, FAM227B, FAT1, FBXL2, FBXL4, FBXL7, FBXO34, FCHSD2, FERMT2, FGD4, FGD6,
FGF13, FGF14, FGFR1, FGFR2, FHOD3, FIGN, FILIP1L, FLNA, FMNL2, FNIP2, FOCAD, FOS, FOSL2, FOXN3, FOXP2, FREM1, FRMD3, FRMD4A, FRMD4B, FRY, FSTL1, FUT8, FXYD2, FYB2, GAB2,
GAB4, GABRP, GAK, GALNT14, GALNT18, GALNT2, GALNT7, GAREM1, GATA3, GCNT2, GDA, GHR, GIT2, GLCCI1, GLDC, GLUD1, GLUD2, GNAI1, GNB1, GNE, GNGT1, GPC5, GPC6, GPR132, GPRIN3,
GRAMD1C, GRAMD2B, GRB10, GRB14, GRHL2, GRIP1, GSE1, GSTO2, GTF2IRD1, GULP1, HDAC4, HDAC9, HIF1A, HIP1, HIPK3, HMCN1, HNF1B, HOXB3, HOXD3, HPCAL1, HSP90AA1, HSP90AA4P, HSPG2, ICA1, IFNAR2,
IFT74, IFT80, IGF2BP2, IGFBP7, IL18, IL4R, IL6ST, IL7, IMMP2L, INPP4A, INPP4B, INSR, INTS10, IPCEF1, IQCJ-SCHIP1, IQGAP2, ITGA1, ITGA2, ITGA3, ITGAV, ITGB1, ITGB6, ITGB8, ITPR2, ITPR3,
ITPRID2, ITSN1, IVNS1ABP, JADE1, JARID2, JUND, KALRN, KANK1, KANSL1L, KAZN, KCNIP4, KCNJ1, KCNJ15, KCNJ16, KCNJ3, KCNT2, KCP, KCTD1, KCTD8, KIF12, KIF1B, KIF21A, KIF26B, KIFC3, KITLG,
KIZ, KLF7, KLHDC10, KLHL13, KLHL29, KLRD1, KRT19, KSR2, L3MBTL4, LAMC2, LANCL1, LARGE1, LDB2, LDHB, LDLRAD4, LGR4, LHFPL3, LHFPL6, LIMA1, LIMCH1, LIMS1, LIPH, LITAF, LLGL2, LMCD1,
LMNA, LMO7, LNPEP, LNX1, LPGAT1, LPP, LRBA, LRMDA, LRP2, LRRC1, LRRFIP1, LRRIQ1, LRRK2, LSAMP, LTBP1, LTBP3, LUZP1, MACC1, MACF1, MACROD2, MAGI2, MAGI3, MAL, MALT1, MAN1C1,
MAP2, MAP2K3, MAP3K21, MAP4, MAP7, MAPKBP1, MAST4, MB21D2, MBOAT1, MCC, MCTP1, MECOM, MEF2C, MEIS2, MET, METAP2, MFHAS1, MGAT5, MGLL, MGMT, MGST3, MICAL3, MID1, MIDN, MIOS,
MMP7, MPC1, MPDZ, MPPED2, MRPS31, MRPS6, MSANTD2, MSN, MSR1, MSRA, MSRB3, MTERF1, MTHFD2L, MTHFS, MTSS1, MTURN, MUC1, MYH14, MYH9, MYLK, MYO15B, MYO1B, MYO1D, MYO3B, MYO5A,
MYO5C, MYO6, MYO9A, MYO9B, MYRFL, N4BP2L2, NAALADL2, NALF1, NAMPT, NBEA, NCEH1, NCK2, NCKAP5, NCOA2, NCOR2, NDRG1, NEBL, NECTIN2, NEDD4L, NEDD9, NEGR1, NEXMIF, NF2, NFE2L2, NFIA,
NFIB, NFIC, NFKB1, NFKBIZ, NIBAN2, NINL, NLGN1, NLGN4X, NLGN4Y, NNMT, NOS1, NOS1AP, NOTCH2, NOX4, NPAS3, NPC1, NR1H4, NR3C2, NR4A1, NRG3, NRP1, NUP88, NXN, OCLN, OSBPL3,
OSBPL8, OSBPL9, OSMR, OTUD7B, OXR1, P3H2, PABPC1, PABPC3, PABPN1, PACRG, PAK1, PALLD, PALM2AKAP2, PAPPA, PAPPA2, PAPSS2, PAQR5, PARD3, PARP8, PATJ, PAWR, PAX8, PBX3, PCCA, PCDH7,
PCDH9, PCED1B, PCLO, PCSK5, PDE10A, PDE1A, PDE1C, PDE3B, PDE5A, PDE7A, PDE7B, PDE8A, PDE9A, PDK4, PDLIM1, PDLIM5, PDZRN3, PEAK1, PELI2, PER1, PFKFB3, PFKP, PGGHG, PHACTR1, PHACTR2,
PHLDB1, PHLDB2, PICALM, PIGR, PIK3C2G, PIP4K2A, PITPNM2, PKD2, PKHD1, PKP4, PLA2G12A, PLA2R1, PLCB1, PLCB4, PLCE1, PLCG2, PLCH1, PLCL1, PLCL2, PLEKHA1, PLEKHA2, PLEKHA7, PLEKHG1, PLPP1, PLPP3,
PLSCR1, PLXDC2, PMEPA1, POF1B, PON2, PPARG, PPFIA2, PPFIBP1, PPM1H, PPP1R12B, PPP1R14C, PPP1R9A, PPP4R1, PRAG1, PRELID2, PRICKLE1, PRKAG2, PRKCA, PRKCQ, PRKD1, PRKG1, PRKX, PRKY, PROM1, PRRG1,
PRUNE2, PSAP, PTBP3, PTH1R, PTPN1, PTPN14, PTPN3, PTPRD, PTPRO, QTMAN, RAB11A, RAB11FIP3, RAB27A, RAB31, RAB8B, RAD9A, RAI14, RALGPS1, RALGPS2, RALYL, RANBP17, RANBP2, RANBP3L, RAP1B, RAP1BL,
RAPGEF1, RAPGEF2, RAPGEF3, RAPGEF5, RARB, RASAL2, RASGRF2, RBBP8, RBKS, RBMS1, RBMS3, RCAN1, RCAN2, RERG, RETREG1, RFTN1, RGL3, RHBDD1, RHEB, RHOBTB1, RHOBTB3, RHOQ, RIMBP2, RNF130, RNF149,
RNF150, RNF213, RNF217, RNF24, ROBO1, ROBO2, ROR1, RP1, RRAS2, RUNX1, RUSC2, RYR3, S100A6, SAMD12, SAMD5, SASH1, SCMH1, SCN3A, SCN7A, SCNN1A, SDK1, SEC14L1, SEMA3C, SEMA5A, SEPTIN10,
SERINC5, SESN3, SESTD1, SETBP1, SGCE, SGMS1, SGMS2, SGPP1, SH3GL2, SH3RF1, SHB, SHLD2, SHROOM3, SIK2, SIM1, SIM2, SIPA1L1, SIPA1L2, SKAP1, SKI, SLC12A1, SLC14A2, SLC15A1, SLC16A10, SLC16A5,
SLC20A2, SLC23A2, SLC26A7, SLC2A14, SLC2A3, SLC2A9, SLC38A2, SLC39A11, SLC44A1, SLC4A4, SLC5A3, SLC8A1, SLCO4C1, SLIT2, SLIT3, SLMAP, SMAD2, SMS, SNTB2, SNX30, SOBP, SOD2, SORBS1, SOX4, SOX5,
SPATA13, SPATA6L, SPATS2L, SPP1, SPTAN1, SPTBN1, SPTLC2, SPTLC3, SRGAP1, SRGAP3, SSH1, SSH2, ST3GAL4, ST6GAL1, STAT1, STK24, STK3, STK32B, STK38L, STOX2, STRN, STX12, SUGCT, SULF1, SULT1C2,
SUSD1, SUSD4, SUSD6, SYNE2, SYTL2, SYTL4, TACC1, TAF2, TANC2, TANK, TAOK3, TBC1D4, TBC1D9, TC2N, TCAIM, TCF4, TCF7L1, TENM1, TENM3, TEX9, TFAP2B, TFCP2L1, TFDP2, TGFBR2, TGFBR3,
THBS1, THSD4, THSD7A, TIMP3, TJP1, TJP2, TLN2, TMEM117, TMEM14B, TMEM14C, TMEM14DP, TMEM14EP, TMEM164, TMEM165, TMEM178B, TMEM232, TMEM260, TMPRSS4, TMTC1, TMTC2, TNC, TNFAIP2, TNFAIP8, TNFRSF19, TNFSF10,
TNS1, TNS3, TOM1L1, TOX, TPM1, TPM4, TPST1, TRABD2B, TRAK1, TRHDE, TRIM2, TRIO, TRMT9B, TRPM3, TSC22D1, TSGA10, TSHZ2, TSPAN5, TSPAN8, TTC28, TTC7B, UACA, UBE2E2, UBE2E3, UBE3D,
UGCG, UGT2B10, UGT2B11, UGT2B15, UGT2B17, UGT2B28, UGT2B4, UGT2B7, UGT8, UMAD1, UPP2, USP32, USP36, USP53, USP6, USP9Y, UTY, UVRAG, VAV3, VCAM1, VCAN, VPS37B, VWA8, WDFY3, WDR72,
WEE1, WSB1, WWC1, WWC2, WWP2, XKR6, ZBTB16, ZBTB38, ZDHHC14, ZEB1, ZEB2, ZFP36, ZFP36L1, ZFPM2, ZHX3, ZMAT1, ZNF462, ZNF516, ZNF608

Study: PMC9618568
